Transcription factor: ZNF143 (zinc finger protein 143)
Species: Homo sapiens
Database: ChEA3 tissue library, osteoblast
Content: genes co-expressed with the factor in samples of this tissue

Co-expressed genes (300):
DNAJA2, UIMC1, CCNC, TP53RK, NSMCE2, MTHFD2L, SAR1B, GSTZ1, CEP76, BEST3, MRPL30, NDUFAF5, MRPL42, DCLRE1C, CMSS1, ELP4, PLEKHG6, RRP8, RPUSD4, MEIOC, EIF3M, MED6, H2BC11, HSPA14, EIF2A,
DPH6, RP11-465B22.3, CEBPZ, WDR74, CCNH, BDH1, RAB26, GLRX3, POC1B, FAM204A, RARS1, WDR43, ATP5F1A, ZNF544, ZNF695, NDUFAF6, SLU7, UBE2E1, YAE1, PSMA6, THG1L, TUBD1, HYKK, GSTO2, PSMB3,
PSMB1, SUV39H2, RNF8, MRPL48, TMEM14B, SLC25A26, NME6, SACK1A, DLEU1, TXNDC9, SPCS1, COPS4, PRPSAP2, GTPBP8, COA1, COX5B, GEMIN6, CISD1, NSG1, YARS2, PSMA2, ASRGL1, BPNT1, AMN1, NDUFA9,
MRPS10, AGMAT, RGS9, NDUFV2, H1-2, PNPLA4, AC007040.11, CASP6, POLR3C, NDUFB5, PSMD14, ZNF850, DGCR6L, MMADHC, CH17-472G23.2, MMAB, PPA2, MTPAP, PHF5A, ATP5PB, UBE3D, ATP5F1C, TOMM22, STX8, COX7A2L,
VRK1, PRELID3B, BRIX1, HSBP1, ALG14, ZNF101, STARD10, ST13, POLR1D, MRPL44, AC010970.2, RP11-395C17.1, MMACHC, HSD17B7, PSPHP1, MRPS23, TRAPPC2, CCNG1, MRPL22, NDUFB1, CIAO2A, SARNP, PDCD2, ZRANB3, PSMG2,
MRPL21, ECD, NFKBIL1, COMMD9, MRPL14, ISG20, SLC50A1, DEFA1, QRSL1, MRPL1, HAUS1, CWF19L2, RNFT2, RPP30, MAIP1, STOML2, CEP43, TMEM126B, NPM1, AP4S1, NFU1, RND2, MRPL45, LIN52, TSSC4,
ITGAX, INO80C, UTP11, ETF1, PSMA5, BID, UQCRFS1, STARD3NL, ARL17B, GGH, CSF2, ZMAT5, NAXE, MRPS15, NUDT6, RNASEH2B, ATP5PD, RP11-356I18.1, RPS18, NDUFB9, ZCCHC4, ELOB, CDKN2A, RPL29, OLA1,
PTTG1, FBXO48, SLC16A10, PSMC6, PCLAF, RBM47, POLB, PDCD6IPP2, IFI27, UFD1, MRPL35, AC012314.1, AC012314.2, AC012314.3, AC012314.4, AC012314.5, AC012314.6, MYL6B, ELOC, OVCA2, APOC1, MAP3K13, FUNDC2, GAMT, XTBD1,
COX7B, PFDN4, MRPS11, UBE2D3, FXYD2, SNRPD2, TRUB2, PARL, BAD, PECAM1, MPP4, SLC4A1AP, MRPS17, ZNHIT3, EFCAB11, PACRGL, MDH1, TVP23C, CCL5, NSL1, FRG1, RP11-849H4.2, MRPS28, FMC1, LYRM4,
ACAT2, ALKBH1, PSMB6, RPL39, MRPL54, ENHO, MRPL39, MRPS22, TRMT10C, SLC25A53, SNRPG, C10orf67, TMEM183A, SLC3A1, GTF2F2, TFAM, DRAXIN, TBCA, H4C9, UQCRQ, CCDC90B, CENPM, ETFA, HSCB, RPL24,
MRPS16, TAF9, EPPIN, PAIP2B, CEP20, ZNF788P, TTC1, NME7, RPS20, SF3B5, RAD51B, NUDCD2, CLNS1A, RP11-358L22.2, H4C14, CFAP251, NDUFB7, CRIPT, COX14, RPS21, SETD9, RPS10, SCAND1, SLC25A33, UQCRH,
TRAPPC5, STRA13, ST3GAL6, ORC3, SELENOK, HMOX2, LLPH, RPL15, SAP18, NME1, TMEM40, RPL35A, UQCR10, DCXR, GON7, RAD51C, MRPL47, CEACAM1, COX7A2, FUT2, FARS2, PARPBP, CYP4F3, C1QBP, PSMD4
